Organism: Mus musculus
Source: Mouse Genome Informatics, Mammalian Phenotype annotations of single-gene genotypes

Genes whose perturbation gives this phenotype (19):
- Chuk (conserved helix-loop-helix ubiquitous kinase): Chuk<tm1Ver>/Chuk<tm1Ver> PMID:10346820
- Rpl38 (ribosomal protein L38): Rpl38<Ts>/Rpl38<+>
- Fras1 (Fraser extracellular matrix complex subunit 1): Fras1<bfb>/Fras1<bfb> PMID:24143185
- Foxc1 (forkhead box C1): Foxc1<ch>/Foxc1<ch>
- Zeb1 (zinc finger E-box binding homeobox 1): Zeb1<tm2Yhi>/Zeb1<tm2Yhi> PMID:9389660
- Fgfr2 (fibroblast growth factor receptor 2): Fgfr2<tm2.3Dsn>/Fgfr2<+> PMID:11274405; Fgfr2<tm4Lni>/Fgfr2<tm4Lni> PMID:15316116
- Sox11 (SRY (sex determining region Y)-box 11): Sox11<tm1Weg>/Sox11<tm1Weg> PMID:15254231; Sox11<tm1.2Vlf>/Sox11<tm1.2Vlf> PMID:20596238
- Vangl2 (VANGL planar cell polarity 2): Vangl2<Lp>/Vangl2<Lp> PMID:13435227
- Bmp5 (bone morphogenetic protein 5): Bmp5<se>/Bmp5<se> PMID:24539717
- Sox9 (SRY (sex determining region Y)-box 9): Sox9<tm1Crm>/Sox9<+> PMID:11371614
- Ccn2 (cellular communication network factor 2): Ccn2<tm1Kml>/Ccn2<tm1Kml> PMID:12736220
- Ift25 (intraflagellar transport 25): Ift25<tm1a(EUCOMM)Wtsi>/Ift25<tm1a(EUCOMM)Wtsi> PMID:22595669; Ift25<tm1b(EUCOMM)Wtsi>/Ift25<tm1b(EUCOMM)Wtsi> PMID:22595669
- Tasp1 (taspase, threonine aspartase 1): Tasp1<tm1.1Jjdh>/Tasp1<tm1.1Jjdh> PMID:16951254
- Rps7 (ribosomal protein S7): Rps7<Zma>/Rps7<+> PMID:23382688
- Cacna1s (calcium channel, voltage-dependent, L type, alpha 1S subunit): Cacna1s<mdg>/Cacna1s<mdg> PMID:14300095
- Hoxb9 (homeobox B9): Hoxb9<tm1Mrc>/Hoxb9<tm1Mrc> PMID:9013929
- Hoxb4 (homeobox B4): Hoxb4<tm1Bay>/Hoxb4<tm1Bay> PMID:8097432
- Flnb (filamin, beta): Flnb<Gt(XD076)Byg>/Flnb<Gt(XD076)Byg> PMID:17606870
- En1 (engrailed 1): En1<tm4(en)Alj>/En1<tm4(en)Alj> PMID:9778510

Further genes annotated to more specific terms (37):
- Arl6 (ADP-ribosylation factor-like 6)
- sho (shorthead)
- Dyrk2 (dual-specificity tyrosine phosphorylation regulated kinase 2)
- Kat2a (K(lysine) acetyltransferase 2A)
- Hoxc8 (homeobox C8)
- Cbx2 (chromobox 2)
- Gli3 (GLI-Kruppel family member GLI3)
- Ssbp3 (single-stranded DNA binding protein 3)
- Hoxc4 (homeobox C4)
- Ift27 (intraflagellar transport 27)
- Dll3 (delta like canonical Notch ligand 3)
- Hoxa4 (homeobox A4)
- Derl2 (Der1-like domain family, member 2)
- Efnb1 (ephrin B1)
- Dh (dominant hemimelia)
- kkt (kyphoscoliosis kinked tail)
- Hoxb (homeobox B cluster)
- Pax1 (paired box 1)
- Adamts6 (ADAM metallopeptidase with thrombospondin type 1 motif 6)
- Col27a1 (collagen, type XXVII, alpha 1)
- Hoxb8 (homeobox B8)
- Sulf1 (sulfatase 1)
- Tshz1 (teashirt zinc finger family member 1)
- Sulf2 (sulfatase 2)
- Hoxb2 (homeobox B2)
- Kmt2a (lysine (K)-specific methyltransferase 2A)
- Zbtb16 (zinc finger and BTB domain containing 16)
- Prickle1 (prickle planar cell polarity protein 1)
- Pcnt (pericentrin (kendrin))
- Hoxa5 (homeobox A5)
- Myog (myogenin)
- Hoxa10 (homeobox A10)
- Hoxb7 (homeobox B7)
- Ccp110 (centriolar coiled coil protein 110)
- Cplane1 (ciliogenesis and planar polarity effector 1)
- Wbp11 (WW domain binding protein 11)
- Bmpr1b (bone morphogenetic protein receptor, type 1B)

Phenotype: abnormal sternebra morphology
any structural anomaly of one segments of the primordial sternum of the embryo; these segments fuse to form the body of the adult vertebrate sternum
Identifier: MP:0004322
Synonyms: abnormal sternebrae morphology
Parent terms: is a abnormal sternum morphology
Child terms with annotated genes: sternebra fusion (21); abnormal sternebra size (4); abnormal sternebra number (15); misaligned sternebrae (5)
